# TBX4 (T-box transcription factor 4)

Organism: Homo sapiens
Source: ChEA3 tissue library, endocrine glands
Content: genes co-expressed with the factor in samples of this tissue

Co-expressed genes (300):
CNR2, PGA3, TMEM105, FGD5P1, CTD-2206N4.4, SLC11A1, GHR, FCHO1, CXCR2, PRORSD1P, AC004953.1, ELMOD1, RPL7AP14, AC005154.7, MIOX, ADH7, C2orf68, SCN2B, RPL21P18, ABHD1, TSPAN10, RRP1, C1orf174, CA6, NBR2,
CASP10, LRRC36, RHBG, FBXL8, CDHR4, POMP, SEZ6, TRAPPC4, TTC7B, C19orf25, CLCN2, ZNF568, RPS6P20, CDH17, RP11-267J23.1, TCAF2, AC012454.4, RND1, ATRIP, AP006285.1, AP006285.2, CSMD1, KARS1P3, CYP4F30P, SLC60A2P1,
ZNF554, OR4L1, MTND2P31, SERPINB13, AC006499.6, UGT1A4, RP5-1121H13.1, GPR173, MOB3A, ASMT, CDKL4, KIRREL2, FTH1P3, COMMD1, ZNF382, PDCD6IPP2, HNRNPA1P3, RP11-713H12.1, MTCO1P11, THEMIS, TREX1, LSM6, CHAD, TMEM212, CASK,
MTND4LP30, CCDC15, RP11-577H5.5, NAT16, TBP, GP5, GTPBP3, KRT26, KCNK6, PPIL4, ZNF699, RASGRP4, RPS3AP46, SRPK3, RP11-452N17.1, RPGRIP1L, NIBAN3, CEP44, UPK3BL1, RP4-775C13.1, FPR2, RP11-343C2.9, PRND, CAPN12, TP53AIP1,
HMGB1P8, ZNF362, ACAA2, BNIPL, CTD-3088G3.8, PMP2, RP11-515E23.1, XKR9, KRT42P, TFAP4, RP11-2I17.1, ZNF766, C11orf98, ZNF793, SLC6A14, KARS1, SCLY, CNOT11, CCDC66, FRMPD1, ZNF419, QNG1, VIPR2, AKR1B10, XPNPEP3,
CTB-50L17.14, PEX26, CD3G, PNPLA1, RCSD1, AGBL5, ABCC6, PTPN2, CD226, NPM1P34, RP11-544A12.5, PPP3CA, TMEM91, RIPOR2, CEACAM5, INPP5F, VNN2, RP5-1063M23.3, RHBDD1, TMEM78, COG8, SLC13A5, BPIFB1, HOATZ, ATP1A4,
DPH6, RP11-286N22.8, LDLRAD2, RP11-730A19.5, CTB-134H23.3, MS4A2, DDX19A, BRICD5, RHOXF2B, NXNL2, C16orf54, KBTBD2, PDILT, RP5-1000K24.2, PIH1D2, MTCO1P2, MPLKIP, RP4-569D19.5, MED14, SPATA31A7, MTND6P3, PCDHGA6, EEF1AKMT3, RP11-407P2.1, AMER2,
SKA1, CPT1C, COX7B, C2CD3, HOXB13, ZNF564, ZNF835, ASAH2B, NEUROD1, ICE2, NCDN, ZFP64, ZNF716, RP11-302B13.5, ZNF333, MTATP6P2, RASGRP3, RP11-1348G14.1, ZFR2, RP11-613M5.2, USP27X, ZNF280B, UEVLD, MTCO1P40, DNAJC18,
PLEKHH2, AC016582.2, COX5A, TIMM50, NDE1, A2ML1, AC009967.3, AGBL3, APOBEC3D, SERPINA10, CCNDBP1, SEC61G, GABRA3, RP11-154D6.2, POP4, KLF2P4, DCUN1D2, ELOB, POU2AF1, CRABP2, SCML2, TAF8, PDE6A, OST4, DAND5,
TMEM266, DMWD, CCNI2, RP11-483G21.3, AC022210.2, CLEC3A, DISP2, SHH, PTGR3, MTFMT, WDR55, PAQR8, TESPA1, AP005901.1, TBR1, MRPS23, PHACTR4, GUSBP1, DAAM1, HSPE1P10, LHFPL5, KIN, SIX3, AL645728.1, CYP4F8,
CLPX, GTF2IRD2, TMEM134, PIP5KL1, RPL21P13, EFNA1, UNKL, NPC1L1, THAP6, FAM76A, C5orf63, KCNJ3, ZNF561, ZNF85, CYC1, ST18, OLAH, CCDC170, NAALADL2, LRRN4CL, GTPBP8, FGD5, CACNG8, RRAS, COX17,
DENND2A, SPN, CDRT4, PCDHB1, UBE2D4, MMACHC, NTNG1, NEXN, SLC25A16, DGCR5, NOVA2, PEAK3, OLA1P3, GNRHR2, BEST1, MTND6P4, ZNF90P3, VDAC2, RPS6KA5, CCDC171, PDE3B, GALNT9, ARID3A, DCD, SMAD5
